Organism: Homo sapiens
Source: TISSUES (Jensen lab), knowledge channel; confidence from 1 to 5
Aspect: BrendaTissueOBO

Genes annotated directly (1):
- VEGFA (vascular endothelial growth factor A): confidence 4, UniProtKB-RC

Term: hemangioendothelioma cell
A true neoplasm of vascular origin, characterized by proliferation of endothelial cells in and about the vascular lumen; it is usually considered to be intermediate in grade between hemangioma and hemangiosarcoma but sometimes is used to denote the latter.
Identifier: BTO:0001737
